# mitochondrion distribution

Organism: Saccharomyces cerevisiae S288C
Source: Gene Ontology annotations
Aspect: biological process
Evidence codes: IEA electronic annotation

Any process that establishes the spatial arrangement of mitochondria between and within cells.

Genes annotated directly (1):
- DNM1 (dynamin-related GTPase DNM1): involved in, IEA

Further genes annotated to more specific terms (26):
CLU1, ADY3, MFB1, PHB1, OLE1, NUM1, MGM1, MYO2, PTC1, GEM1, MDM1, MDM36, BUL1, MDM31, MDM20, ABF2, MDM12, ARP2, MMR1, PHB2, ARC15, YPT11, MDM32, FZO1, ALO1,
NAT3

Identifier: GO:0048311
Synonyms: distribution of mitochondria; mitochondrial distribution
Parent terms: is a mitochondrion localization
Child terms with annotated genes: mitochondrion inheritance (24); intracellular distribution of mitochondria (9)
